Organism: Rattus norvegicus
Source: miRDB v6.0
Method: targets predicted by MirTarget, scored from 50 to 100; a score above 80 is most likely real

Predicted targets, score 80 to 90 (40):
C1h9orf85, Cdkn2c, Cyp4a8, Eny2, Grem2, Hps3, Isca2, Laptm5, Lhfpl6, Lpar3, Mphosph9, Mycn, Naa15, Paqr4, Parl, Pggt1b, Pou3f2, Prss23, Psmd7, Qrich1, Rb1cc1, Siah1, Slc10a2, Slc12a3, Slc7a11,
Slco2b1, Snx27, Tmc8, Tmem106b, Tmem268, Tnpo1, Tslig2, Tubgcp3, Vdac1, Ybx3, Zbtb25, Zdhhc2, Zfp286a, Zfp367, Zfp36l1

Predicted targets, score 90 to 100 (9):
Aldh1a2 Ccdc126 Irf2bp1 Map3k7 Rfk Rlig1 Serpina3m Ubxn8 Zfp846

microRNA: rno-miR-3084b-5p
